Organism: Mus musculus
Source: MSigDB 2026.2.Mm, Mammalian Phenotype Ontology

Members (9):
Arv1, Dgat2, Elovl2, Fads2, Mfsd2a, Pla2g2d, Scd1, Sgms1, Slc27a5

Set: MP_DECREASED_UNSATURATED_FATTY_ACIDS_LEVEL
reduced concentration of unsaturated aliphatic monocarboxylic acids derived from or contained in esterified form in an animal or vegetable fat, oil or wax; unsaturated fatty acids commonly have a chain of 4 to 28 carbons which possess one or more double or triple bonds between carbon atoms
Exact source: MP:0005285
